microRNA set: STARD7
Species: Homo sapiens
Database: miEAA, miRTarBase mature

microRNAs (52):
- hsa-miR-92a-3p
- hsa-miR-3926
- hsa-miR-6873-3p
- hsa-miR-4445-5p
- hsa-miR-3161
- hsa-miR-26b-5p
- hsa-miR-23b-3p
- hsa-miR-4789-3p
- hsa-miR-128-3p
- hsa-miR-193a-3p
- hsa-miR-6833-3p
- hsa-miR-1258
- hsa-miR-4768-5p
- hsa-miR-491-3p
- hsa-miR-501-3p
- hsa-miR-23a-3p
- hsa-miR-433-3p
- hsa-miR-513b-3p
- hsa-miR-6767-5p
- hsa-miR-6766-3p
- hsa-miR-548c-3p
- hsa-miR-30c-5p
- hsa-miR-3176
- hsa-miR-4749-3p
- hsa-miR-502-3p
- hsa-miR-3180-5p
- hsa-miR-377-3p
- hsa-miR-378a-3p
- hsa-let-7e-5p
- hsa-miR-216a-3p
- hsa-miR-4266
- hsa-miR-4782-3p
- hsa-miR-3943
- hsa-miR-335-5p
- hsa-miR-548s
- hsa-miR-6817-3p
- hsa-miR-599
- hsa-miR-664b-3p
- hsa-miR-130a-5p
- hsa-miR-193b-3p
- hsa-miR-8485
- hsa-miR-219a-5p
- hsa-miR-8064
- hsa-miR-7110-3p
- hsa-miR-4323
- hsa-miR-6769a-3p
- hsa-miR-3681-3p
- hsa-miR-508-3p
- hsa-miR-660-5p
- hsa-miR-4433b-3p
- hsa-miR-23c
- hsa-miR-579-3p
